# nephrotic syndrome type 3

Organism: Mus musculus
Source: Alliance of Genome Resources disease annotations
Evidence codes: IEA electronic annotation

A familial nephrotic syndrome characterized by early childhood onset, steroid restance and diffuse mesangial sclerosis in most patients that has material basis in homozygous or compound heterozygous mutation in the PLCE1 gene on chromosome 10q23.

Associated genes (1):
- Plce1 (phospholipase C, epsilon 1): implicated via orthology, IEA based on PLCE1 (Hsa)

Identifier: DOID:0080382
Synonyms: early-onset nephrotic syndrome type 3; NPHS3; PLCE1-related condition
Parent terms: is a autosomal recessive disease; is a familial nephrotic syndrome
